him-8 (C2H2-type domain-containing protein)
Caenorhabditis elegans, ChIP-Atlas target genes

Method: ChIP-seq peaks within 1 kb of the transcription start site, averaged over public experiments; at most 1,000 genes are listed

Genes ranked by mean peak score (1000):
maph-1.3 C36A4.4 maph-1.2 C26H9A.3 egg-4 T21E3.2 T20F5.7 klp-7 skpt-1 F48E8.8 rpl-3 rab-7 mex-1 W03C9.5 wrt-5 pcn-1 C10A4.6 K05C4.4 snpc-3.4 cpg-2 col-99 C55C3.8 rgs-7 pisy-1 sgo-1
T21B10.3 klp-18 cogc-2 acs-13 Y65B4BL.6 R11A5.6 F43G6.16 trf-2 fil-1 T01C3.3 rpl-35 chtl-1 dnbp-1 spn-4 spe-39 Y62E10A.3 tbb-1 rib-2 tmem-24 T19D2.3 Y53F4B.7 C30F2.2 pacl-1 cpg-1 puf-3
frm-5.2 afmd-2 puf-11 col-52 T25D1.3 oef-1 cdd-2 grif-1 Y80D4G.2 ztf-20 W05H7.1 tasp-1 rnf-113 K01G5.10 tba-1 cox-5B gtr-1 pgk-1 hcp-4 Y75B12B.1 sws-1 mrps-35 W05F2.6 W05F2.3 Y51B9A.5
Y8A9A.2 rec-8 mex-5 thoc-7 ugt-12 T19H12.2 F10D7.10 klp-15 F28H1.5 rsa-1 clec-87 inx-1 puf-5 pph-5 Y57G11C.8 M04C7.4 M70.1 sre-47 nhr-247 ZC262.4 C39B10.3 zyx-1 lrch-1 C01G8.1 tcc-1
rme-1 T27A8.2 K08D8.6 K08D8.1 mesp-1 acdh-13 math-25 C46F9.5 C16C4.1 rga-3 K09H11.9 hsp-60 Y22D7AL.10 cest-19 Y73F8A.14 R52.5 sec-31 cbd-1 Y62H9A.7 acl-1 Y7A5A.9 Y7A5A.20 srh-246 rpl-15 K11H12.8
K11H12.1 rps-3A ifet-1 slcf-2 rod-1 pycr-4 Y54B9A.1 dyf-11 par-3 Y53F4B.26 lin-5 lgl-1 F56F10.1 pid-5 coh-4 H02F09.3 H02F09.2 snpc-3.1 puf-7 vha-18 pos-1 F39E9.14 kin-35 AH10.2 srh-104
clec-223 marc-4 igcm-1 F56F10.2 sedl-1 Y53F4B.9 Y53F4B.11 nasp-2 C50B6.3 sly-1 sip-1 mel-32 F13D11.4 srh-128 top-2 npp-3 cdc-48.1 syg-1 ifc-2 C40H5.2 Y39B6A.42 rab-6.2 ncs-1 ZK1053.2 lgc-18
ddo-1 Y53G8AM.2 snpc-3.2 srz-9 fbxa-208 mam-1 fbxa-78 fbxa-151 rpb-12 daf-10 aly-2 egg-1 rme-2 srx-93 C53C11.4 ufd-3 C05C10.7 C05C10.5 pck-2 slc-36.1 klp-19 acly-1 wdr-48 sel-5 F35G12.12
fbxa-75 sre-40 B0250.7 puf-6 F35C5.1 rpap-3 his-55 his-45 F54E12.2 Y61B8B.3 unc-85 ZC13.2 F53H8.3 cmtr-1 ser-2 C02F12.8 skih-2 F01G4.4 sec-61.A rps-18 Y1A5A.1 C36E8.6 nhr-1 ppw-1 cas-2
tac-1 Y54E2A.4 asp-19 clc-23 gmn-1 clec-9 Y75B8A.18 T04B8.1 tsp-17 mcm-2 evl-14 dcn-1 C46F11.4 mfsd-12 hcp-1 T04D3.8 npr-19 F15D3.4 smn-1 klp-16 ran-1 Y23H5B.3 dkc-1 tdo-2 C28H8.2
smc-6 pcs-1 T22D1.5 F39H12.1 F16G10.9 nape-2 T19D7.6 ptr-2 Y23H5A.2 E02C12.12 fbxb-58 lim-6 par-5 M117.3 cdo-1 mlc-7 C06A1.6 aspm-1 lipt-1 daf-18 garr-1 snt-5 W01B6.6 srw-40 smo-1
K12C11.7 sygl-1 srh-8 hil-4 R04B3.2 ivns-1 rpl-18A cyc-2.1 Y17G9B.5 ttr-44 Y57G11C.1130 math-7 math-6 chk-2 Y60A3A.19 unc-82 fbxa-111 nuaf-5 srb-13 rab-18 par-2 kbp-4 daf-2 F58A6.9 C39B5.2
smg-9 rgs-8.2 swsn-1 C46H3.2 pygl-1 nep-25 Y71A12B.12 C09E7.7 F07B7.7 sec-61.G F32D8.7 F32D8.13 cox-4 sac-2 W07E11.1 egg-5 syp-5 fbxa-63 ptc-1 spt-4 pck-1 madf-6 C54G6.8 F40H6.5 gpd-1
gln-6 rps-10 tmem-39 rps-28 Y41D4B.4 ima-2 soem-1 set-21 rpl-7A cutl-21 F18A11.5 sna-2 T13F2.6 chil-24 C44C1.6 rsp-6 C33H5.13 nssp-36 zwl-1 dot-1.1 prcc-1 npp-9 golg-4 F59A2.5 C39E9.12
ZK1240.8 ZK1240.1 nhr-86 lbp-9 such-1 str-52 srbc-20 Y66D12A.16 rde-11 fask-1 F40G9.8 F40G9.7 eel-1 cdh-1 rps-15A polh-1 F53A3.7 F25A2.1 F08G2.8 Y4C6A.3 K03A11.6 Y61A9LA.3 rpl-10a Y71F9AL.9 urm-1
let-99 hsb-1 cox-5A mab-7 C16C4.17 inx-22 Y47G6A.25 ntl-2.1 B0286.1 rpl-29 frpr-10 B0513.4 rev-3 Y37B11A.3 tag-272 kbp-5 hhat-1 Y47H10A.4 Y19D10A.4 C01B4.7 nstp-10 his-35 gakh-1 ehbp-1 hcp-3
C25G6.3 C09B8.3 dhs-25 D1005.4 D1005.10 T27A8.7 T03E6.9 ivph-3 cup-14 ndub-8 egl-13 mrpl-40 attf-3 F54C4.4 elk-2 cgef-1 ints-5 clec-88 ani-2 rgs-8.1 rpn-6.1 F57B9.1 ugt-24 rnp-8 C49A9.6
nhr-61 E01B7.2 C06H5.8 sdz-19 fbxa-221 irld-1 T01C8.3 ins-39 czw-1 F20D12.12 oac-23 F37C4.8 lgc-26 ska-3 rps-12 tmed-4 taf-12 srv-11 Y51F10.4 imb-3 exc-9 unc-78 F28F9.2 ztf-13 srg-34
cyb-2.2 srd-67 chmp-7 sqrd-1 T22H9.1 B0019.2 lgc-58 fbxa-1 Y54F10BM.20 Y105C5A.10 srx-125 ntl-11 R04F11.5 R04F11.2 cox-6B nduc-2 Y71H2AM.20 pqn-80 ZK1025.3 Y43F4A.4 snx-1 Y71F9B.15 oma-1 ZK892.6 C09G9.5
F19B6.1 W03G11.4 T26A8.4 pdtf-1 coh-3 bmk-1 C50E3.11 gyg-2 dkf-2 Y51A2B.5 Y51A2B.4 W04C9.9 wago-4 npr-11 F58G1.2 glct-5 apm-3 rps-20 ekl-4 Y105E8A.14 nspd-5 F11G11.4 tig-2 set-16 rps-24
rpl-12 lin-54 drr-2 Y54G2A.12 T07A9.14 F39G3.3 nlp-17 ncs-3 tkt-1 lipl-7 nspd-4 abhd-3.2 T23B7.2 C44C1.1 fbxc-23 csc-1 F33H12.1 trap-3 sec-61.B rec-1 pif-1 iff-2 F54C9.14 smc-4 F35G12.7
nlf-1 F55A4.13 srh-102 vig-1 tba-2 C47B2.2 emb-4 lgc-29 F16B3.3 oac-12 sec-24.1 mrpl-37 lin-38 W03C9.6 C46H11.3 lin-9 fmo-2 F36A2.7 F18E9.3 pqn-20 phf-14 csn-1 rplp-2.1 etfm-1 psf-3
R52.4 syp-6 mei-2 rpl-38 Y81B9A.2 scav-3 Y49E10.21 memi-3 oops-1 mog-4 hrde-1 bub-3 atm-1 Y54G9A.7 F56C11.3 C16C10.13 irk-2 H39E20.1 unc-59 sli-1 rfc-4 imp-2 hecw-1 enpl-1 eef-1A.1
crh-1 W09C5.1 F35H12.6 elmd-1 H05C05.4 H05C05.1 tmem-218 ndab-2 rmd-1 nol-9 spsb-2 F15A4.2 D1007.10 T24B8.7 src-1 cosa-1 Y71H2AM.11 aakg-1 Y41E3.1 plk-1 rpl-17 aps-3 Y48G8AL.7 pdk-1 wapl-1
ptps-1 htz-1 ain-2 M162.15 D1054.8 Y47D3A.32 snf-7 tag-281 tag-280 rpl-5 rpl-37A fcd-2 col-38 bop-1 mct-2 mct-1 chs-1 Y39B6A.13 T25G3.1 nefr-1 sep-1 Y4C6B.3 C24F3.2 srd-30 trr-1
npp-13 K08E7.8 prdx-2 hpo-33 thum-1 nlp-12 F56C9.6 F56C9.3 Y71H2AR.2 tbc-11 rps-15 pifk-1B hrpu-1 R148.3 F36A2.9 ani-1 ubc-7 rpl-21 pie-1 egg-2 C14B9.10 gtf-2F2 nnt-1 Y43F8B.19 nhr-141
unc-1 rab-5 nmat-2 znf-236 yars-1 rps-25 rps-16 mut-15 idh-1 fib-1 ZK849.1 Y48C3A.20 T10B5.3 Y39B6A.43 hsp-1 clec-196 Y41E3.13 vps-37 rpl-19 H05C05.2 rpl-37.1 rplp-1 phb-1 rpl-27A vpat-1
perm-5 lem-3 K07A1.17 F56A11.5 C55C3.73 fln-2 ncap-1 Y110A2AR.1 rpa-2 bre-4 trpp-5 nipa-1 fbxa-90 efl-1 clec-91 aqp-12 angl-1 W02H5.8 F44E7.4 Y73B6BL.29 C03A3.1 fau-1 rpl-39 Y39G10AL.1 Y105C5A.1272
Y105C5A.1268 W01A11.1 F26F2.7 C26F1.3 T24D8.6 dgk-1 C09E10.3 Y41E3.8 tgt-2 srz-32 srv-21 spat-2 rpl-13A pen-2 mecr-2 lias-1 F59A6.11 rme-6 nlp-2 tra-3 dld-1 Y34D9A.8 nspg-9 C17H11.4 dbd-9
wee-1.3 tofu-6 tag-77 spin-4 rsp-3 nol-6 mes-6 his-65 his-57 his-47 cks-1 Y65B4BL.3 Y55F3BR.1 Y53C12A.6 Y53C12A.11 Y51H7C.3 C09G4.4 M6.11 ccar-1 swsn-2.2 sri-17 mlt-8 hop-1 dcar-1 algn-7
Y41C4A.12 Y17G7B.8 W08F4.7 F02H6.3 rgr-1 gpr-2 dop-4 gid-7 H14E04.2 zhp-2 lotr-1 D1081.6 imp-1 gskl-2 fbxa-15 snf-6 arr-1 mtg-1 dcs-1 stau-1 sec-22 epn-1 zip-4 nol-58 dhs-24
Y73E7A.1 ubql-1 snt-2 rps-29 pdi-3 lron-11 epc-1 attf-2 Y53G8AR.8 Y53G8AR.6 Y111B2A.12 F09G2.2 pot-3 unc-33 tin-9.2 sdc-2 mrps-7 meg-1 exos-4.1 eef-1G dli-1 ctf-4 Y73F8A.1159 Y57G11C.3 F38A1.8
ppk-2 rpa-1 chts-1 F18A1.7 srg-46 bath-35 bath-34 taf-11.3 his-66 his-58 lst-4 zyg-12 vha-4 try-1 tra-1 rpl-36A perm-1 nuo-1 ndx-3 nbs-1 mrpl-15 cnt-1 cct-8 age-1 Y55F3AR.2
T01H3.5 F35C8.8 C09H10.4 puf-9 atat-2 C04B4.6 tsp-9 spd-1 Y34D9A.3 W07G1.1 unc-101 rps-19 rab-14 pqn-83 orc-1 nipi-3 nemp-1 nduf-2.2 nasp-1 magu-1 lem-2 lad-2 jtr-1 hsr-9 herc-1
dlc-1 dhs-11 Y77E11A.7 pole-3 rif-1.1 F11E6.10 Y43F8A.2 nssp-72 srt-28 kca-1 eme-1 C24B9.3 sut-2 T13G4.4 zip-3 srd-23 rps-13 nfx-1 mfsd-13.2 isw-1 gpap-1 ZK792.7 pph-7 scpr-1 T28D6.6
H34I24.2 C50E3.12 abcf-2 T27E9.2 gtnt-47 C06C6.7 ego-1 srd-72 srd-71 E02H9.3 act-2 act-1 Y19D10A.5 C01B4.8 ttc-7 trcs-1 nlp-23 mtr-4 max-2 hmg-1.2 ddp-1 clec-258 catp-6 attf-6 aldo-2
ZC204.13 Y45G5AM.6 C38D4.10 gex-5 B0281.3 unc-132 slc-17.6 fkb-2 C34C12.8 rpb-10 moag-4 ttc-5 Y20F4.4 C52B11.5 nssp-75 ppm-1.D orc-3 Y54F10BM.13 sri-5 sqv-8 rsr-1 pcaf-1 nra-2 mex-3 lin-53
his-68 his-67 epg-6 alg-5 ZK1307.9 gld-3 T07F8.4 F10E7.11 unc-11 trap-4 tln-1 rpl-6 rcor-1 plin-1 mdt-19 mcm-4 gtf-2H5 cutl-6 ccf-1 Y65B4A.2 Y41D4A.6 Y41D4A.4 Y39G10AR.32 Y32B12B.2 Y32B12B.1
W01A8.2 C08H9.16 ufbp-1 htp-2 his-9 his-26 his-25 his-14 his-13 his-10 F55A4.7 tyr-5 fre-1 srw-51 srbc-26 cdk-14 icd-2 srh-19 rpl-22 rpl-11.2 ify-1 eef-1B.2 dnj-27 dct-16 cyn-16
arrd-24 Y65B4A.8 Y18D10A.3 usp-50 Y59A8A.8 fdx-2 C16C8.10 mrpl-45 lin-8 Y119D3B.12 rps-27A srxa-11 rei-1 pik-1 pcyt-2.1 nola-3 dus-2 clec-32 clec-24 chaf-2 aptf-2 Y73F8A.15 Y71G12B.30 Y54E5A.8 W09C5.12
